# thimerosal

Organism: Homo sapiens
Source: DSigDB
Evidence: text mining of abstracts

Genes named with it (1):
- CASP3 (caspase 3): PMID 21225508, 24384799, 23145070, 22811707, 24690681
